Organism: Canis lupus familiaris
Source: Gene Ontology annotations
Aspect: biological process
Evidence codes: IEA electronic annotation

Genes annotated directly (2):
- SPI1 (Spi-1 proto-oncogene): involved in, IEA
- CCL21 (C-C motif chemokine ligand 21): involved in, IEA

GO term: positive regulation of myeloid dendritic cell chemotaxis
Any process that activates or increases the frequency, rate or extent of myeloid dendritic cell chemotaxis.
Identifier: GO:2000529
Parent terms: is a positive regulation of dendritic cell chemotaxis; is a regulation of myeloid dendritic cell chemotaxis
Regulates: positively regulates myeloid dendritic cell chemotaxis
